Curated Gene Ontology annotations of one organism (part 12 of 13)
Evidence codes: EXP inferred from experiment; IDA direct assay; IEP expression pattern; IMP mutant phenotype; ISS sequence or structural similarity; NAS non-traceable author statement; ND no data; TAS traceable author statement

mitochondrial inner membrane (cellular component, GO:0005743)
- NDUFS1: located in, ISS
- PPOX: located in, ISS
- NDUFA13: located in, ISS
- MICOS13: located in, ISS
- LDHB: located in, ISS
- NDUFS8: located in, ISS
- MICU1: located in, ISS
- NDUFC2 (NADH dehydrogenase [ubiquinone] 1 subunit C2): located in, ISS
- MYOC: located in, ISS
- COX8A (Cytochrome c oxidase subunit 8A, mitochondrial): located in, ISS
- SLC25A32: located in, ISS
- MT-CO2: located in, ISS
- FOXRED1: located in, ISS
- CYP1A1: located in, ISS
- SDHA: located in, ISS
- ATP5F1C (ATP synthase F(1) complex subunit gamma, mitochondrial): located in, ISS
- COXFA4 (Cytochrome c oxidase subunit FA4): located in, ISS
- MT-ND5: located in, ISS
- NDUFA5 (NADH dehydrogenase [ubiquinone] 1 alpha subcomplex subunit 5): located in, ISS
- UQCRH: located in, ISS
- SUOX: located in, ISS
- CYP2E1: located in, ISS
- CABS1: located in, ISS
- NDUFS5: located in, ISS
- COX7C (Cytochrome c oxidase subunit 7C, mitochondrial): located in, ISS
- HADHB: located in, ISS
- SLC25A13: located in, ISS
- DMAC2L (ATP synthase subunit s, mitochondrial): located in, ISS
- NDUFA2 (NADH dehydrogenase [ubiquinone] 1 alpha subcomplex subunit 2): located in, ISS
- SLC25A31: located in, ISS
- SLC25A30: located in, ISS
- COX7B2 (Cytochrome c oxidase subunit 7B2, mitochondrial): located in, ISS
- NDUFB5 (NADH dehydrogenase [ubiquinone] 1 beta subcomplex subunit 5, mitochondrial): located in, ISS
- CYP11A1: located in, ISS
- NDUFV1: located in, ISS
- MT-ND4L: located in, ISS
- NDUFS6 (NADH dehydrogenase [ubiquinone] iron-sulfur protein 6, mitochondrial): located in, ISS

mitochondrial intermembrane space (cellular component, GO:0005758)
- NDUFS1: located in, ISS
- MICU1: located in, ISS
- MYOC: located in, ISS
- SUOX: located in, ISS
- NDUFS5: located in, ISS

mitochondrial large ribosomal subunit (cellular component, GO:0005762)
- MRPL30 (Large ribosomal subunit protein uL30m): part of, ISS
- MRPL34 (Large ribosomal subunit protein bL34m): part of, ISS

mitochondrial matrix (cellular component, GO:0005759)
- MMUT: located in, ISS
- EARS2: located in, ISS
- HMGCL: located in, ISS
- HAGH: located in, ISS
- MDH2: located in, ISS
- PDHA1: located in, ISS
- TRMT5: located in, ISS
- ETFA: located in, ISS
- BCKDHA: located in, ISS; is active in, ISS
- DLD: located in, ISS
- ACADM: located in, ISS
- TP53: located in, ISS
- PGK1: located in, ISS
- ACADL (Long-chain specific acyl-CoA dehydrogenase, mitochondrial): located in, ISS
- SPATA18: located in, ISS
- CS: located in, ISS

mitochondrial membrane (cellular component, GO:0031966)
- PPOX: located in, ISS
- NDUFA13: located in, ISS
- SLC39A9: located in, ISS
- OGDH: located in, ISS
- MICU1: located in, ISS
- SORD: located in, ISS
- ATCAY: located in, ISS
- SLC25A19: located in, ISS
- VPS13A: located in, ISS
- TMX2: located in, ISS

mitochondrial nucleoid (cellular component, GO:0042645)
- ELAC2: located in, ISS
- FASTKD5: located in, ISS
- DDX28: located in, ISS

mitochondrial outer membrane (cellular component, GO:0005741)
- CYB5R3: located in, ISS
- MUL1: located in, ISS
- MYOC: located in, ISS
- Q4R5A0: located in, ISS
- HADHB: located in, ISS
- SPATA18: located in, ISS
- MSTO1: located in, ISS
- VPS13A: located in, ISS
- GK2: located in, ISS
- MOAP1: located in, ISS

mitochondrial permeability transition pore complex (cellular component, GO:0005757)
- SLC25A31: part of, ISS

mitochondrial ribonuclease P complex (cellular component, GO:0030678)
- PRORP: part of, ISS

mitochondrial ribosome (cellular component, GO:0005761)
- MRPL49 (Large ribosomal subunit protein mL49): located in, ISS

mitochondrion (cellular component, GO:0005739)
- NDUFS1: located in, ISS
- MMUT: located in, ISS
- MTARC2 (Mitochondrial amidoxime reducing component 2): located in, ISS
- GOT2: located in, ISS
- NDUFA13: located in, ISS
- SLC39A9: located in, ISS
- ACAT1 (Acetyl-CoA acetyltransferase, mitochondrial): located in, ISS
- FBXO24 (F-box only protein 24): located in, ISS
- DMAC2: located in, ISS
- MRPL30: located in, ISS
- FH: located in, ISS
- TFB1M: located in, ISS
- OGDH: located in, ISS
- TSC22D1: located in, ISS
- NDUFS8: located in, ISS
- SOD1: located in, ISS
- FXN: located in, ISS
- Q4R5H4: located in, ISS
- MDH2: located in, ISS
- MUL1: located in, ISS
- MYOC: located in, ISS
- CFAP91: located in, ISS
- HTN1: is active in, ISS
- SPMIP6: located in, ISS
- HSP90AA1: located in, ISS
- MT-CO2: located in, ISS
- SDHA: located in, ISS
- PSEN1: located in, ISS
- DYNLL1: located in, ISS
- DLD: located in, ISS
- PRORP: located in, ISS
- ATCAY: located in, ISS
- IDH3G: located in, ISS
- TK2: located in, ISS
- DDX1: located in, ISS
- GLUL: located in, ISS
- TP53: located in, ISS
- NDUFS5: located in, ISS
- ISCA1 (Iron-sulfur cluster assembly 1 homolog, mitochondrial): located in, ISS
- MRPL34: located in, ISS
- Q4R5C1: located in, ISS
- HADHB: located in, ISS
- BCO2: located in, ISS
- SLC25A19: located in, ISS
- SPATA18: located in, ISS
- SLC25A13: located in, ISS
- DMAC2L: located in, ISS
- ELAC2: located in, ISS
- MRS2: located in, ISS
- PYCR2: located in, ISS
- ECSIT: located in, ISS
- DDX28: located in, ISS

mitotic spindle (cellular component, GO:0072686)
- CDC42: located in, ISS
- DYNLL1: located in, ISS
- TBL1X: located in, ISS
- SIRT2: located in, ISS

mitotic spindle pole (cellular component, GO:0097431)
- YPEL5: located in, ISS
- RAE1: located in, ISS
- KATNA1: located in, ISS

motile cilium (cellular component, GO:0031514)
- SORD: located in, ISS
- SAXO1: located in, ISS
- CFAP91: located in, ISS
- CABS1: located in, ISS
- CFAP206: located in, ISS
- CFAP100: located in, ISS
- DNALI1: located in, ISS
- CFAP70: located in, ISS
- DRC9: located in, ISS

multi-pass translocon complex (cellular component, GO:0160064)
- CCDC47: part of, ISS

multivesicular body membrane (cellular component, GO:0032585)
- LAPTM4B: located in, ISS
- SLC9A8: located in, ISS

multivesicular body, internal vesicle (cellular component, GO:0097487)
- LAPTM4B: located in, ISS
- APOE: located in, ISS

myelin sheath (cellular component, GO:0043209)
- SIRT2: located in, ISS

myofibril (cellular component, GO:0030016)
- CAPN3: located in, ISS

myosin filament (cellular component, GO:0032982)
- G7PMI2: located in, ISS

neuron projection (cellular component, GO:0043005)
- PICK1: located in, ISS
- SMN1: located in, ISS
- PSEN1: located in, ISS
- ATCAY: located in, ISS
- SLC6A3: located in, ISS
- RTN4R: located in, ISS
- CLN3: located in, ISS

neuron projection terminus (cellular component, GO:0044306)
- G7NZK8: located in, ISS

neuronal cell body (cellular component, GO:0043025)
- APOD: located in, ISS
- SOD1: located in, ISS
- GNB2L1: located in, ISS
- G7PM54: located in, ISS
- RTN4R: located in, ISS
- ELOVL5: located in, ISS

neuronal cell body membrane (cellular component, GO:0032809)
- RGS8: located in, ISS

neuronal dense core vesicle lumen (cellular component, GO:0099013)
- VPS13A: located in, ISS

node of Ranvier (cellular component, GO:0033268)
- MYOC: located in, ISS

non-motile cilium (cellular component, GO:0097730)
- KIF3A: is active in, ISS

non-motile cilium membrane (cellular component, GO:0098804)
- MC4R (Melanocortin receptor 4): is active in, ISS

npBAF complex (cellular component, GO:0071564)
- ACTL6A: part of, ISS

nuclear body (cellular component, GO:0016604)
- DAZAP2: located in, ISS

nuclear envelope (cellular component, GO:0005635)
- RAN: located in, ISS
- ALOX5AP: located in, ISS
- SUN3 (SUN domain-containing protein 3): located in, ISS
- TOR1A: located in, ISS

nuclear lamina (cellular component, GO:0005652)
- RNF220: located in, ISS

nuclear matrix (cellular component, GO:0016363)
- MAEA: located in, ISS
- VIM: located in, ISS

nuclear membrane (cellular component, GO:0031965)
- RETSAT: located in, ISS PMID:15358783
- Tmem97: located in, ISS
- SPATA46: located in, ISS
- ALOX5AP: located in, ISS
- SLC30A1: located in, ISS

nuclear outer membrane (cellular component, GO:0005640)
- RETSAT: located in, ISS PMID:15358783

nuclear speck (cellular component, GO:0016607)
- PIN1: located in, ISS
- DAZAP2: located in, ISS
- SRY: located in, ISS
- DDX5: located in, ISS
- ZC3H14: located in, ISS
- CBLL1: located in, ISS
- EIF4A3: located in, ISS
- RBM4: located in, ISS
- SLU7: located in, ISS
- DYRK3: located in, ISS
- SRP54: located in, ISS

nuclear stress granule (cellular component, GO:0097165)
- EIF4A1: located in, ISS

nucleolus (cellular component, GO:0005730)
- DIMT1: located in, ISS
- HEATR1: located in, ISS
- RPL3: located in, ISS
- NEK11: located in, ISS
- RPL5: located in, ISS
- NOP58: located in, ISS
- TSPYL2: located in, ISS
- DDX5: located in, ISS
- CAPN3: located in, ISS
- TRMT1L: is active in, ISS
- TP53: located in, ISS
- RBM4: located in, ISS

nucleoplasm (cellular component, GO:0005654)
- NDUFA13: located in, ISS
- RTCA: located in, ISS
- SMN1: located in, ISS
- MAEA: located in, ISS
- RBM4: located in, ISS

nucleosome (cellular component, GO:0000786)
- TNP2: part of, ISS

nucleus (cellular component, GO:0005634)
- YPEL5: located in, ISS
- THAP5: located in, ISS
- HYPK: located in, ISS
- Q4R658: located in, ISS
- CNOT9: located in, ISS
- Q4R6H3: located in, ISS
- POLL: located in, ISS
- RBM22: located in, ISS
- NDUFA13: located in, ISS
- SYCE1: located in, ISS
- SLC39A9: located in, ISS
- PRPF38A: located in, ISS
- FEN1 (Flap endonuclease 1): located in, ISS
- ASB7: located in, ISS
- CWC27: located in, ISS
- FASLG: located in, ISS
- DHCR24: located in, ISS
- SNRPA1: located in, ISS
- COPS3: located in, ISS
- FBXO25: located in, ISS
- THAP1: located in, ISS
- RBMX: located in, ISS
- TRIM5: located in, ISS
- PSMA1: located in, ISS
- RSRP1: located in, ISS
- FBXO24: located in, ISS
- QtsA-19327 (Histone H4): located in, ISS
- ADAD2: located in, ISS
- RPS3A: located in, ISS
- ACTRT1: located in, ISS
- RGN: located in, ISS
- WDR48: located in, ISS
- FH: located in, ISS
- ACTL7A: located in, ISS
- PSMC4: located in, ISS
- SNU13: located in, ISS
- PIN1: located in, ISS
- MNS1: located in, ISS
- RFX2: located in, ISS
- DNAJC2: located in, ISS
- ZNF668: located in, ISS
- STN1: located in, ISS
- TUBD1: located in, ISS
- OGDH: located in, ISS
- CRY1: located in, ISS
- TSC22D1: located in, ISS
- DCAF12: located in, ISS
- PTP4A1: located in, ISS
- INTS10: located in, ISS
- SOD1: located in, ISS
- Q4R3H3: located in, ISS
- PPT1: located in, ISS
- RAE1: located in, ISS
- ZNF322: located in, ISS
- NOVA1: located in, ISS
- SNCA: located in, ISS
- MRE11: located in, ISS
- ALKBH8: located in, ISS
- PSMC2: located in, ISS
- RNF220: located in, ISS
- MYD88: located in, ISS
- LARP7: located in, ISS
- IL1A: located in, ISS
- AHCY: located in, ISS
- DAZAP2: located in, ISS
- SRY: located in, ISS
- SMN1: located in, ISS
- ZNF425: located in, ISS
- Q95K51: located in, ISS
- XRRA1: located in, ISS
- SUV39H2: located in, ISS
- ID2: located in, ISS
- TNP2: located in, ISS
- CBS: located in, ISS
- INTS9: located in, ISS; is active in, ISS
- RNMT: located in, ISS
- GNB2L1: located in, ISS
- Q4R7C6: located in, ISS
- NEK11: located in, ISS
- KIF2C: located in, ISS
- RAN: located in, ISS
- RTCB: located in, ISS
- Q4R440: located in, ISS
- ZUP1: located in, ISS
- NAA20: located in, ISS
- ZNF541: located in, ISS
- SARS1: located in, ISS
- SPMIP6: located in, ISS
- Q5ISK2: located in, ISS
- DTWD2: located in, ISS
- EID3: located in, ISS
- HSP90AA1: located in, ISS
- SYCP3: located in, ISS
- RANBP3: located in, ISS
- G7PJA1 (Actin-related protein 6): located in, ISS
- HORMAD1: located in, ISS
- DPH3: located in, ISS
- Q4R993: located in, ISS
- ATE1: located in, ISS
- Q4R3D3: located in, ISS
- TSPYL2: located in, ISS
- USP50: located in, ISS
- USP16: located in, ISS
- APP: located in, ISS
- FAM170A: located in, ISS
- RAD9A: located in, ISS
- SNRPD1: located in, ISS
- DDX5: located in, ISS
- PREPL: located in, ISS
- RRM2: located in, ISS
- MAGEE1: located in, ISS PMID:14623885
- FKTN: located in, ISS
- TAF7: located in, ISS
- G7P4P6: located in, ISS
- G7Q2P5: located in, ISS
- RBBP7: located in, ISS
- PLCZ1: located in, ISS
- BRF2: located in, ISS
- PRMT5: located in, ISS
- COPS4: located in, ISS
- ZC3H14: is active in, ISS; located in, ISS
- GSKIP: located in, ISS
- EZH2: located in, ISS
- DYNLL1: located in, ISS
- NOB1 (RNA-binding protein NOB1): located in, ISS
- GTF2B: located in, ISS
- INTS12: located in, ISS
- EFCAB6: located in, ISS
- DLD: located in, ISS
- NDC80: located in, ISS
- NAIF1: located in, ISS PMID:16378748
- MEIOB: located in, ISS
- MT3: located in, ISS
- GPRASP3: located in, ISS
- CLUAP1: located in, ISS
- RBMXL2 (RNA-binding motif protein, X-linked-like-2): located in, ISS
- UFL1: located in, ISS
- CFTR: located in, ISS
- CAPN3: located in, ISS
- TRMT1L: is active in, ISS
- BRDT: located in, ISS
- HNRNPK: located in, ISS
- DDX1: located in, ISS
- Q95K97: located in, ISS
- MT2: located in, ISS
- SIRT6: located in, ISS; is active in, ISS
- HSP90AB1: located in, ISS
- TP53: located in, ISS
- CBLL1: located in, ISS
- STRADA: located in, ISS
- HMGB1: located in, ISS
- RGS8: located in, ISS
- MAEL: located in, ISS
- AR: located in, ISS
- DNAJB6: located in, ISS
- BEX1: located in, ISS
- FOXP3: located in, ISS
- ACTB: located in, ISS
- EIF4A3: located in, ISS
- SPDL1: located in, ISS
- CLN3: located in, ISS
- CRYAB: located in, ISS
- ACTL6A: located in, ISS
- RBM4: located in, ISS
- HSD17B5: located in, ISS
- YTHDF2: located in, ISS
- STIP1: located in, ISS
- ZNF512: located in, ISS
- ZNF827: located in, ISS
- TBP: located in, ISS
- APOBEC3G: located in, ISS
- UFM1: located in, ISS
- SLU7: located in, ISS
- ATOSB (Atos homolog protein B): located in, ISS
- ELAC2: located in, ISS
- DYRK3: located in, ISS
- Q4R501: NOT located in, ISS
- Q4R750: located in, ISS
- TENT5C: located in, ISS
- CFAP68: located in, ISS
- A0A2K5U0U5: located in, ISS
- HDAC11: located in, TAS PMID:12711221
- ZNF574: located in, ISS
- SOX30: located in, ISS
- SIRT2: located in, ISS
- RNF40: located in, ISS
- SRP54: located in, ISS
- SESN1: located in, ISS
- PCNA: located in, ISS
- FAM220A: located in, ISS
- TERF2IP: located in, ISS
- ECSIT: located in, ISS
- DDX28: located in, ISS
- CDADC1: located in, ISS

organelle membrane (cellular component, GO:0031090)
- ITM2B: located in, ISS

outer dense plaque of desmosome (cellular component, GO:0090636)
- ACTN1: located in, ISS

outer dynein arm (cellular component, GO:0036157)
- CFAP70: part of, ISS

outer kinetochore (cellular component, GO:0000940)
- SPDL1: part of, ISS
- SKA2: part of, ISS

oxoglutarate dehydrogenase complex (cellular component, GO:0045252)
- OGDH: part of, ISS
- DLD: part of, ISS

pICln-Sm protein complex (cellular component, GO:0034715)
- SNRPD1: part of, ISS

paranodal junction (cellular component, GO:0033010)
- SIRT2: located in, ISS

paranode region of axon (cellular component, GO:0033270)
- SIRT2: located in, ISS

pericentric heterochromatin (cellular component, GO:0005721)
- SUV39H2: is active in, ISS
- G2E3: is active in, ISS
- ZNF512: located in, ISS

pericentriolar material (cellular component, GO:0000242)
- CDK5RAP2: located in, ISS
- DYRK3: located in, ISS

perikaryon (cellular component, GO:0043204)
- CPLX1 (Complexin-1): located in, ISS
- SMN1: located in, ISS
- APP: located in, ISS
- SEPTIN4: located in, ISS
- TMEM266: located in, ISS
- GAP43: located in, ISS
- RTN4R: located in, ISS
- OPRM1: located in, ISS
- SIRT2: located in, ISS

perinuclear region of cytoplasm (cellular component, GO:0048471)
- SLC39A9: located in, ISS
- APOD: located in, ISS
- Q4R7N0: located in, ISS
- NRBP1: located in, ISS
- PRKCG: located in, ISS
- Q4R8E5: located in, ISS
- GNB2L1: located in, ISS
- ATXN10: located in, ISS
- SPMIP6: located in, ISS
- Q4R3D3: located in, ISS
- MLC1: located in, ISS
- MAGEE1: located in, ISS PMID:14623885
- Q4R8B2: located in, ISS
- MT3: located in, ISS
- G7PSV9: located in, ISS
- EIF4A1: located in, ISS
- I7GAS4: located in, ISS
- CDK5RAP2: located in, ISS
- SIRT2: located in, ISS

peroxisomal matrix (cellular component, GO:0005782)
- DAO: located in, ISS

peroxisomal membrane (cellular component, GO:0005778)
- TMEM35A: located in, ISS
- PEX3: located in, ISS
- PEX10: located in, ISS
- PEX26: located in, ISS; is active in, ISS

peroxisome (cellular component, GO:0005777)
- NUDT12: located in, ISS
- HMGCL: located in, ISS
- MGAT4A: located in, ISS
- PEX6: located in, ISS
- IDI1: located in, ISS
- MUL1: located in, ISS
- KCNIP4: located in, ISS
- DAO: located in, ISS
- PEX3: located in, ISS
- PEX26: located in, ISS

phagocytic cup (cellular component, GO:0001891)
- GNB2L1: located in, ISS
- G7P4P6: located in, ISS
- ARHGAP12: located in, ISS

phagocytic vesicle (cellular component, GO:0045335)
- RAB5A: located in, ISS
- RAB8A: located in, ISS

phagocytic vesicle membrane (cellular component, GO:0030670)
- PIP4P1: located in, ISS

phagophore assembly site membrane (cellular component, GO:0034045)
- RAB1B: located in, ISS

photoreceptor disc membrane (cellular component, GO:0097381)
- RHO: located in, ISS

photoreceptor inner segment (cellular component, GO:0001917)
- ASRGL1: located in, ISS
- IDH3G: located in, ISS

photoreceptor inner segment membrane (cellular component, GO:0060342)
- RHO: located in, ISS

photoreceptor outer segment membrane (cellular component, GO:0042622)
- RHO: located in, ISS

pi-body (cellular component, GO:0071546)
- DDX4: located in, ISS

piP-body (cellular component, GO:0071547)
- DDX4: located in, ISS
- MAEL: located in, ISS

plasma membrane (cellular component, GO:0005886)
- BEST1: located in, ISS
- KCNU1: located in, ISS
- SLC39A9: located in, ISS
- GRIA2: located in, ISS
- FASLG: located in, ISS
- GRIA3: located in, ISS
- ABCC1: located in, ISS
- ATP6V1C1 (V-type proton ATPase subunit C 1): located in, ISS
- FSHR: located in, ISS
- ACTB: located in, ISS
- ITM2C: located in, ISS
- TMEM59: located in, ISS
- ITM2B: located in, ISS
- CDC42: located in, ISS
- FAS: located in, ISS
- ACTN1: located in, ISS
- DIRAS2: located in, ISS
- CD3E: located in, ISS
- GRIK3: located in, ISS
- PRNP: located in, ISS
- TSC22D1: located in, ISS
- GNAI2: located in, ISS
- ACSBG1: located in, ISS
- NCR3: located in, ISS
- GRIA1: located in, ISS
- PTP4A1: located in, EXP PMID:10814835
- LAPTM4B: located in, ISS
- PLAUR (Urokinase plasminogen activator surface receptor): located in, ISS
- SOD1: colocalizes with, ISS
- MRGPRE: located in, ISS; is active in, ISS
- BDKRB1 (B1 bradykinin receptor): located in, ISS
- CMKLR2: located in, ISS
- Tmem97: located in, ISS
- FCGR3A: located in, ISS
- CD2: located in, ISS
- SLC6A13: located in, ISS
- SLC41A2: located in, ISS
- ARL6IP5: located in, ISS
- UBE2D3: located in, ISS
- SLC22A6: located in, ISS
- G7NTZ8: located in, ISS
- GPR18: located in, ISS
- CD4: located in, ISS
- ATP10D: located in, ISS
- HSP90AA1: located in, ISS
- GRIK2: located in, ISS
- GDPD4: is active in, ISS
- Rh50: located in, ISS
- SEPTIN5: located in, ISS
- RIC8A: located in, ISS
- SLC44A5 (Choline transporter-like protein 5): located in, ISS
- Q4R3D3: located in, ISS
- RAB5A: located in, ISS
- RHO: located in, ISS
- CCR5: located in, ISS
- GPR15: located in, ISS
- MLC1: located in, ISS
- SH3BGRL (Adapter SH3BGRL): located in, ISS
- APP: located in, ISS
- RAB8A: located in, ISS
- SLCO1C1: located in, ISS
- DPEP3: located in, ISS
- MAGEE1: located in, ISS PMID:14623885
- MRGPRX2: located in, ISS
- GJA1: located in, ISS
- PSEN1: located in, ISS
- SGCE: located in, ISS
- TTYH1: located in, ISS
- G7P9I7: located in, ISS
- LMBRD1: located in, ISS; part of, ISS
- SELENOK: located in, ISS
- FCGRT: located in, ISS
- LMBR1L: located in, ISS
- SYNDIG1: located in, ISS
- AKTIP: located in, ISS
- SCN3B: located in, ISS
- CFTR: located in, ISS
- MRGPRD: located in, ISS; is active in, ISS
- AQP7: located in, ISS
- CAPN3: located in, ISS
- GABRA1: located in, ISS
- KL: located in, ISS
- SERINC5: located in, ISS
- PIP4P1: located in, ISS
- MCOLN1: located in, ISS
- CLDN11 (Claudin-11): located in, ISS
- Q95K97: located in, ISS
- G7NZK8: located in, ISS
- C3AR1 (C3a anaphylatoxin chemotactic receptor): located in, ISS
- GLUL: located in, ISS
- HSP90AB1: located in, ISS
- RAP1B: located in, ISS
- TMEM266: located in, ISS
- CD59: located in, ISS; is active in, ISS
- HMGB1: located in, ISS
- CCR1: located in, ISS
- RELT: located in, ISS
- GAP43: located in, ISS
- KCNIP4: located in, ISS
- SPIRE1: located in, ISS
- MAEA: located in, ISS
- RTN4R: located in, ISS
- FXYD6 (FXYD domain-containing ion transport regulator 6): located in, ISS
- CLN3: located in, ISS
- EIF4A1: located in, ISS
- G7NXZ7: located in, ISS (part of growth cone; part of spinal cord; part of sensory neuron of dorsal root ganglion; part of pain receptor cell)
- CXCR4: located in, ISS
- GRIK1: located in, ISS
- ESAM (Endothelial cell-selective adhesion molecule): located in, ISS
- Q4R7R0: located in, ISS
- OPRM1: located in, ISS
- ATP1B1: located in, ISS
- RALB: located in, ISS
- SLC30A1: located in, ISS
- AP2M1 (AP-2 complex subunit mu): located in, ISS
- IL2RB: located in, ISS
- FFAR4: located in, ISS
- ABHD2: located in, ISS
- EDNRB: located in, ISS
- VIM: located in, ISS
- SLC2A12: located in, ISS
- VAMP3: located in, ISS
- SLC1A5: located in, ISS
- GRIA4: located in, ISS
- MC4R: located in, ISS
- FFAR1: located in, ISS
- EPHA2: located in, ISS
- PLP1 (Myelin proteolipid protein): located in, ISS
- G7PZZ9: located in, ISS

postsynapse (cellular component, GO:0098794)
- RAB3A: located in, ISS
- GRIA1: located in, ISS

postsynaptic density (cellular component, GO:0014069)
- PICK1: located in, ISS
- GRIA1: located in, ISS
- G7PM54: located in, ISS
- SYNDIG1: located in, ISS
- ARF1: located in, ISS

postsynaptic density membrane (cellular component, GO:0098839)
- GRIA2: located in, ISS
- GRIA3: located in, ISS
- GRIA1: located in, ISS

postsynaptic membrane (cellular component, GO:0045211)
- GRIA2: located in, ISS
- GRIA3: located in, ISS
- GRIK3: located in, ISS
- GRIA1: located in, ISS
- MAGEE1: located in, ISS PMID:14623885
- GABRA1: located in, ISS
- GRIK1: located in, ISS
- A0A2K5WLA0 (Amino acid transporter): is active in, IDA PMID:11578819
- GRIA4: located in, ISS

postsynaptic specialization membrane (cellular component, GO:0099634)
- GABRA1: located in, ISS

presynapse (cellular component, GO:0098793)
- RAB3A: located in, ISS
- SLC32A1: located in, ISS
- CPLX1: located in, ISS
- GRIA1: located in, ISS
- SEPTIN5: located in, ISS
- ATCAY: located in, ISS

presynaptic active zone (cellular component, GO:0048786)
- RAB3A: located in, ISS
- DAO: located in, ISS

proteasome accessory complex (cellular component, GO:0022624)
- PSMC4: part of, ISS
- PSMC2: part of, ISS
- PSMD5 (26S proteasome non-ATPase regulatory subunit 5): part of, ISS

proteasome complex (cellular component, GO:0000502)
- PSMC2: part of, ISS

proteasome core complex (cellular component, GO:0005839)
- PSMA1: part of, ISS
- PSMA4: part of, ISS

proteasome core complex, alpha-subunit complex (cellular component, GO:0019773)
- PSMA1: part of, ISS
- PSMA4: part of, ISS
- PSMA7L (Proteasome subunit alpha type-7-like): part of, ISS

protein phosphatase type 2A complex (cellular component, GO:0000159)
- PPP2R2A: part of, ISS

protein-DNA complex (cellular component, GO:0032993)
- Q4R3D3: part of, ISS
- GTF2B: part of, ISS

protein-containing complex (cellular component, GO:0032991)
- SOD1: part of, ISS
- ID2: part of, ISS
- Q5ISK2: part of, ISS
- CAPN3: part of, ISS
- ACTB: part of, ISS
- CRYAB: part of, ISS

proton-transporting ATP synthase complex (cellular component, GO:0045259)
- ATP5F1C: part of, ISS
- Q4R5Q2: part of, ISS
- ATP5PF (ATP synthase peripheral stalk subunit F6, mitochondrial): part of, ISS

pyruvate dehydrogenase complex (cellular component, GO:0045254)
- PDHA1: part of, ISS
- DLD: part of, ISS

radial spoke (cellular component, GO:0001534)
- IQUB: part of, ISS
- ROPN1L: part of, ISS
- CFAP206: part of, ISS

radial spoke stalk (cellular component, GO:0001536)
- CFAP91: colocalizes with, ISS

recycling endosome (cellular component, GO:0055037)
- TPP1: located in, ISS
- MLC1: located in, ISS
- APP: located in, ISS
- CLN3: located in, ISS

recycling endosome membrane (cellular component, GO:0055038)
- GRIA1: located in, ISS
- NSG1: located in, ISS
- RAB8A: located in, ISS
- ATP13A3: located in, ISS
- CFTR: located in, ISS
- VAMP3: located in, ISS

replication fork (cellular component, GO:0005657)
- RTF2: located in, ISS
- MRE11: located in, ISS

respiratory chain complex (cellular component, GO:0098803)
- NDUFA13: located in, ISS

respiratory chain complex I (cellular component, GO:0045271)
- NDUFS1: part of, ISS
- NDUFA13: part of, ISS
- NDUFS8: part of, ISS
- NDUFC2: part of, ISS
- NDUFA5: part of, ISS
- NDUFS5: part of, ISS
- NDUFA2: part of, ISS
- NDUFB5: part of, ISS
- NDUFV1: part of, ISS
- MT-ND4L: part of, ISS
- NDUFS6: part of, ISS

respiratory chain complex II (succinate dehydrogenase) (cellular component, GO:0045273)
- SDHA: part of, ISS

respiratory chain complex IV (cellular component, GO:0045277)
- MT-CO2: part of, ISS
- COXFA4: part of, ISS

ribonucleoprotein complex (cellular component, GO:1990904)
- RPS8: part of, ISS
- RPS3A: part of, ISS
- LARP7: part of, ISS
- NCL: part of, ISS
- HNRNPK: part of, ISS
- ZNF827: part of, ISS
- APOBEC3G: part of, ISS

ribonucleoprotein granule (cellular component, GO:0035770)
- FASTKD5: located in, ISS
- DDX28: located in, ISS

ribosome (cellular component, GO:0005840)
- RPL10L: part of, ISS
- RPS26: part of, ISS
- HSPA14: colocalizes with, ISS

ripoptosome (cellular component, GO:0097342)
- I7GIH6: part of, ISS
- I7GHE1: part of, ISS

rough endoplasmic reticulum (cellular component, GO:0005791)
- Q4R5N0: located in, ISS
- RPL27: located in, ISS
- Tmem97: located in, ISS
- MYOC: located in, ISS
- RPS26: located in, ISS
- RPL18: located in, ISS

rough endoplasmic reticulum membrane (cellular component, GO:0030867)
- Tmem97: located in, ISS
- CCDC47: located in, ISS

ruffle membrane (cellular component, GO:0032587)
- G7P4P6: colocalizes with, ISS

sarcolemma (cellular component, GO:0042383)
- ACTN1: located in, ISS

sarcoplasm (cellular component, GO:0016528)
- MB: located in, ISS

sarcoplasmic reticulum (cellular component, GO:0016529)
- Q4R8B2: located in, ISS

sarcoplasmic reticulum lumen (cellular component, GO:0033018)
- CALR: located in, ISS
- HSP90B1: located in, ISS

secretory granule (cellular component, GO:0030141)
- TOR1A: located in, ISS

septin complex (cellular component, GO:0031105)
- SEPTIN11 (Septin-11): part of, ISS
- SEPTIN5: part of, ISS
- SEPTIN4: part of, ISS

serine palmitoyltransferase complex (cellular component, GO:0017059)
- SPTLC1: part of, ISS

signal recognition particle, endoplasmic reticulum targeting (cellular component, GO:0005786)
- SRP54: part of, ISS

signaling receptor complex (cellular component, GO:0043235)
- FSHR: part of, ISS

site of double-strand break (cellular component, GO:0035861)
- POLL: is active in, ISS
- MRE11: is active in, ISS; located in, ISS
- DYNLL1: is active in, ISS
- UFL1: located in, ISS

small-subunit processome (cellular component, GO:0032040)
- DIMT1: part of, ISS
- RPS8: part of, ISS
- HEATR1: part of, ISS
- RPS3A: part of, ISS
- SNU13: part of, ISS
- RPS24: part of, ISS
- NOP56: part of, ISS
- NOP58: part of, ISS

smooth muscle dense body (cellular component, GO:0030486)
- ACTN1: located in, ISS

somatodendritic compartment (cellular component, GO:0036477)
- NSG1: located in, ISS
- CACNG3: located in, ISS

sperm annulus (cellular component, GO:0097227)
- SLC26A8: located in, ISS
- SEPTIN4: located in, ISS

sperm flagellum (cellular component, GO:0036126)
- KCNU1: located in, ISS
- G7PTQ5: located in, ISS
- DRC5: located in, ISS
- MNS1: located in, ISS; is active in, ISS
- CCDC181: located in, ISS
- SAXO1: located in, ISS
- ODF2: located in, ISS
- LRRC46: located in, ISS
- NSUN7: located in, ISS
- IQUB: located in, ISS
- CFAP52: is active in, ISS
- BBOF1: located in, ISS
- TEKTIP1: is active in, ISS
- TEKT2: is active in, ISS
- TEKT5: is active in, ISS
- EFCAB6: is active in, ISS
- RIBC1: is active in, ISS
- TTC29: located in, ISS
- DRC3 (Dynein regulatory complex subunit 3): located in, ISS
- DNALI1: located in, ISS
- CFAP68: is active in, ISS
- TPPP2: located in, ISS
- CFAP70: located in, ISS
- DRC9: located in, ISS

sperm midpiece (cellular component, GO:0097225)
- GARIN2: located in, ISS
- ODF2: located in, ISS
- SPMIP6: located in, ISS
- DEFB1: located in, ISS
- NHERF1: located in, ISS
- GK2: located in, ISS

sperm mitochondrial sheath (cellular component, GO:0097226)
- GK2: located in, ISS

sperm principal piece (cellular component, GO:0097228)
- CATSPERD: located in, ISS
- SLC9B1: located in, ISS
- ODF2: located in, ISS
- CABS1: located in, ISS
- CABYR (Calcium-binding tyrosine phosphorylation-regulated protein): located in, ISS

spermatoproteasome complex (cellular component, GO:1990111)
- PSMA7L: part of, ISS

spindle (cellular component, GO:0005819)
- ANKRD53: located in, ISS
- KATNA1: located in, ISS
- SIRT2: located in, ISS

spindle midzone (cellular component, GO:0051233)
- CDC42: located in, ISS

spindle pole (cellular component, GO:0000922)
- ANKRD53: located in, ISS
- CEP44: located in, ISS
- KATNA1: located in, ISS
- SPDL1: located in, ISS
- CFAP100: located in, ISS
- CDK5RAP2: located in, ISS
- CEP63: located in, ISS

spliceosomal complex (cellular component, GO:0005681)
- TFIP11: part of, ISS

stress fiber (cellular component, GO:0001725)
- ACTN1: located in, ISS

supraspliceosomal complex (cellular component, GO:0044530)
- RBMX: part of, ISS

symbiont cell surface (cellular component, GO:0106139)
- MBL2: is active in, ISS
- C1R: is active in, ISS

synapse (cellular component, GO:0045202)
- GRIA1: located in, ISS
- SNCA: located in, ISS
- PSEN1: located in, ISS
- ATCAY: located in, ISS
- ARL8B: located in, ISS
- ALDH1A1: located in, ISS
- G7NZK8: located in, ISS
- SEPTIN4: located in, ISS
- GAP43: located in, ISS

synaptic vesicle (cellular component, GO:0008021)
- SLC32A1: located in, ISS
- PPT1: located in, ISS
- SEPTIN5: located in, ISS
- MT3: located in, ISS
- G7NZK8: located in, ISS
- CLN3: located in, ISS
- TOR1A: located in, ISS

Organism: Macaca fascicularis
